Phenotype: abnormal mandibular coronoid process morphology
Species: Mus musculus
Database: Mouse Genome Informatics, Mammalian Phenotype annotations of single-gene genotypes
Description: any structural anomaly of the thin, flattened, triangular eminence that arises from the upper surface of the mandibular ramus (perpendicular portion); includes the attachment site to the temporal muscle
Identifier: MP:0004594
Synonyms: abnormal coronoid process of the mandible morphology
Parent terms: is a abnormal mandibular ramus morphology
Child terms with annotated genes: absent mandibular coronoid process (9); small mandibular coronoid process (10)

Genes whose perturbation gives this phenotype (4):
- Br (brachyrrhine): Br/Br<+> PMID:8379293
- Dlx5 (distal-less homeobox 5): Dlx5<tm1Jlr>/Dlx5<tm1Jlr> PMID:10433912; Dlx5/Dlx6<tm1Levi>/Dlx5/Dlx6<tm1Levi> PMID:12434331
- Dlx6 (distal-less homeobox 6): Dlx5/Dlx6<tm1Levi>/Dlx5/Dlx6<tm1Levi> PMID:12434331
- Spry2 (sprouty RTK signaling antagonist 2): Spry2<tm1.1Mrt>/Spry2<tm1.1Mrt> PMID:34423857

Further genes annotated to more specific terms (16):
Cacna1s Chrd Ednra Far Gsc Hhat Otx2 Pax9 Prkra Ptch1 Rspo2 Tbx1 Tgfb2 Trps1 Zeb1 Zic3
